Organism: Homo sapiens
Source: miEAA, miRTarBase mature

microRNAs (1):
hsa-miR-335-5p

microRNA set: TRIM3
